Organism: Homo sapiens
Source: CellMarker 2.0
Tissue: Ovary
Condition: Ovarian Cancer

Marker genes (2):
- PDCD1 (programmed cell death 1): reported as PD-1; experiment (PMID 30510250)
- TNFRSF9 (TNF receptor superfamily member 9): reported as CD137; experiment (PMID 30510250)

Cell type: Tumor-reactive T cell, Ovary, Ovarian Cancer
Papers: Low and variable tumor reactivity of the intratumoral TCR repertoire in human cancers. Nature medicine 2019 (PMID 30510250)
